PMC8200538-Table 1.xlsx-Tabelle2-GSE22886 NAIVE CD4 TCELL VS 48H ACT TH2 UP
Homo sapiens, Enrichr library Rummagene signatures

Study: PMC8200538, GSE22886
Set type: gene sets mined from supplementary tables of open-access papers
Resource: https://rummagene.com/

Labelled up (204):
SF3A1, NUMA1, CHD7, RPS28, CD248, SUN1, TRAM2, MAPT, CDC50B, C2, SCARB2, RPL10A, KAT8, A4GALT, ACBD4, TSPAN32, BBOF1, B4GALT7, ZCCHC14, CUTA, MFNG, RPL3, PABPC3, PCIF1, FOXL1,
CDC42BPB, VIPR1, SNN, TNS2, CIRBP, RAPGEFL1, TSC22D3, CPVL, SLC25A37, ISLR, MPO, IDUA, SAMHD1, NCK2, TBXA2R, BCL2, PTP4A3, EDN1, LILRA6, GRINA, MSL3, DVL1P1, ZFPL1, NOSIP, HOOK1,
THBD, LY75-CD302, FAM110D, VPS9D1, RIPOR2, RPL30, AHDC1, NDST1, DUSP1, CBX4, SARDH, PTPRF, CTNNA2, BAG3, TTC3, UFM1, SARAF, RPL8, PLEC, DHRS3, PLAC8, RBM38, EAPP, ANKRD28, RPL29,
ENTPD6, PLXDC1, PDE8A, GLS2, PRH1, MYO15B, HKDC1, RYK, RREB1, ZNF609, DDAH1, LY75, ZNF318, GJA5, PGAP3, ZNF692, CRY2, MYLIP, UXS1, LYRM9, TRIM3, KAT2A, XKR8, TNFRSF25, OSER1,
ELF2, RETREG1, SMPD1, LILRA3, LZTFL1, EIF3D, SLC48A1, LSR, LILRB1, RSAD1, LIPT1, NEURL1, USP19, TRMT61A, ARFGAP2, RPL32, BEX4, STAT5B, VILL, WSCD2, GJB3, RPL36A, PRB2, PTGER1, LTBP3,
ACTN1, LILRB2, CLASRP, PEX16, UBP1, XPO6, ECE1, CMPK1, PRKG2, CSGALNACT1, PRMT2, P3H4, SPINK2, PARP6, KLF9, PRB1, RPS9, RNF114, DLG1, ZBTB25, TRIB2, ELANE, ANKRD6, RPL17, PXN,
PHKA2, RPLP2, RPS6, LILRA2, SLC25A36, ZNF394, LILRA1, SYT17, FCGRT, TRIM44, ZBTB18, ADD3, RPL21, LEPROTL1, PRH2, IFI44, HIC2, RXRA, MYOZ3, ETV3, TRPS1, TMEM131L, KCTD12, LITAF, FAU,
CHRNB2, LILRA4, DVL2, PPFIBP2, RERE, PRB3, EEF2, CLCN2, CXCR4, C1QA, ALDH2, ISG20, PABPC1, IPCEF1, DBP, RASGRP2, FAAH, INKA2, ITPKB, PRKCZ, COQ8A, SMAGP, PRB4, LILRB5, FAM163A,
SACK1E, ZXDC, MYH3, DVL1
